Gene set: response to leptin
Species: Homo sapiens
Database: Harmonizome dataset GO Biological Process Annotations 2023
Description: Any process that results in a change in state or activity of a cell or an organism (in terms of movement, secretion, enzyme production, gene expression, etc.) as a result of a leptin stimulus. Leptin is a hormone manufactured primarily in the adipocytes of white adipose tissue, and the level of circulating leptin is directly proportional to the total amount of fat in the body. It plays a key role in regulating energy intake and energy expenditure, including appetite and metabolism]. (Gene Ontology, GO_0044321)
Link: http://amigo.geneontology.org/amigo/term/GO_0044321
Set type: biological process
Association: gene-biological process associations from curated gene annotations
Measurement: association by literature curation

Genes (9):
- NR1D1 (nuclear receptor subfamily 1 group D member 1)
- SIRT1 (sirtuin 1)
- LRP2 (LDL receptor related protein 2)
- LEPR (leptin receptor)
- NR4A3 (nuclear receptor subfamily 4 group A member 3)
- CCND1 (cyclin D1)
- GCK (glucokinase)
- STAT3 (signal transducer and activator of transcription 3)
- LEP (leptin)
